osteogenesis imperfecta type 20
Danio rerio, Alliance of Genome Resources disease annotations

An osteogenesis imperfecta characterized by osteopenia, skeletal deformity, and both healed and new fractures on radiography that has material basis in homozygous or compound heterozygous mutation in MESD on chromosome 15q25.1.

Identifier: DOID:0111849
Synonyms: MESD-RELATED CONDITION; OI20; osteogenesis imperfecta type XX
Parent terms: is a autosomal recessive disease; is a osteogenesis imperfecta
Evidence codes: IEA electronic annotation

Associated genes (1):
- mesd (mesoderm development LRP chaperone): implicated via orthology, IEA based on MESD (Hsa)
